Organism: Rattus norvegicus
Source: Rat Genome Database disease ontology annotations
Evidence codes: ISO sequence orthology

Genes annotated directly (1):
- Slc12a2 (solute carrier family 12 member 2): ISO from OMIM; ISO from ClinVar PMID:25741868

Disease: Kilquist Syndrome
An autosomal recessive multisystem disorder characterized by neurologic, gastrointestinal, and secretory dysfunction. Affected individuals present at birth with hypotonia, feeding difficulties, mild dysmorphic features, and sensorineural hearing loss. (OMIM)
Identifier: DOID:9006128
Synonyms: KILQS
Parent terms: is a sensorineural hearing loss; is a syndrome; is a gastrointestinal system disease; is a Muscle Hypotonia
